Compounds and their targets, DrugCentral
Organism: Influenza A virus (A/Turkey/651242/2006(H5N1))

oseltamivir: Neuraminidase (A5Z252; pKi 8.1; enzyme)
peramivir: Neuraminidase (A5Z252; pIC50 9.52; enzyme)
zanamivir: Neuraminidase (A5Z252; pKi 9; enzyme)
